Gene set: MP_ABNORMAL_OVULATION_CYCLE
Species: Mus musculus
Database: MSigDB 2026.2.Mm, Mammalian Phenotype Ontology
Description: any anomaly in the type of sexual cycle seen in female mammals, with physiologic changes in the endometrium that recur at regular intervals during the reproductive years
Exact source: MP:0009344

Members (113):
Fancf, Atm, Gabbr1, Gnrhr, Prl, Tac2, C3, Fshb, Akr1c18, Gpr149, Cebpb, Tiparp, Ube2q1, Cftr, Faap100, Foxa2, Prkaa1, Mitf, Cdk4, Lhx9, Kiss1r, Fads2, Six6, Agpat1, Mkrn3,
Gpr3, Scd1, Ghr, Nsmf, Ptprs, Csf2, Rora, Fancl, Gnrh1, Kdm3b, Lats1, Tshr, Adcyap1r1, Insl3, Grem2, Nos3, Wdr11, Insl5, Hoxa5, Taf4b, Csf1r, Trpc5, Lhcgr, Il2rg, Cyp19a1,
Lhb, Drd2, Polr3h, Fshr, Timp1, Tacr3, Egr1, Postn, Gclm, Irs2, Eef2k, Pcsk6, Cyp7b1, Sry, Esr2, Lep, Nr2c2, Csf1, Bmal1, Cbs, Per2, Ube3a, Thra, Ntf3, Ncoa3,
Esr1, Ggt1, Nhlh2, Hmga2, Chrna7, Lepr, Per1, Magel2, Pgr, Acvr2a, Tnf, Foxn1, Bmpr1b, Gja1, Clock, Vdr, Fzd4, Chst8, Gata4, Vgf, Nos2, Il5, Cyp27b1, Uchl1, Npc1,
Inhba, Afp, Ddx20, Olfm1, Abhd2, Chd7, Foxo3, Sirt1, Bmi1, Nr2f2, Tnfaip3, Cdkn1b, Npr2
